GTEx Kidney 20-29 vs 50-59
Homo sapiens, Enrichr library GTEx Aging Signatures 2021

Set type: genes differentially expressed between older and younger samples
Resource: https://gtexportal.org/

Up-regulated or higher (250):
PMS2P12, TMEM82, SLC22A6, G6PC1, KRT4, FCAMR, PAK5, MT1G, PAH, ZNF804B, SOST, HNF4A-AS1, RNF186-AS1, TCL1B, PCDH15, HECW1, NPHS2, SLC7A7, FOXE3, PRAP1, HAO1, ANGPTL3, MTNR1A, TM4SF5, ENPP7,
GJA3, ASB15, PTPRQ, SLC34A1, SLC5A12, SLC13A1, CTXN3, LCE2D, SLC17A3, SLC17A1, PLA2G12B, LOC105373347, TERLR1, LINC01060, PCARE, CYP3A7, DDC, CPNE6, SLC51B, SLC10A2, SLC6A19, IGF2BP2-AS1, NXPH2, HHLA2, PRSS55,
CYP4A22, PSG5, ANGPTL7, NECAB2, PIPOX, PKD2L1, FOLH1B, SLC22A8, CRB2, PSG4, SYT6, TMEM105, SLC39A5, DHDH, CPN2, LINC01758, TCF24, PKLR, SLC30A8, CLPS, CYP4F2, HNF4A, CCDC196, NOX4, PNPLA3,
A1CF, KMO, CALB1, VNN1, TMEM174, FMO1, PNLIP, SLC13A3, LMX1B, NYX, CELA3A, LINC02499, CTRB2, MROH2A, AFP, C3orf85, LINC01443, LINC03041, SLC22A12, CAPN9, LINC02365, LOC101929420, LOC101927023, SLC12A3, LINC01874,
LOC105371485, ACSM2B, SLC5A2, KLK1, MMP16, LINC02303, FAM151A, GSTA2, ACTG1P25, KLK6, MUC13, PLA2G1B, NAT8, ASPDH, IYD, MME, ALB, GSTT3P, GH1, XPNPEP2, REG1A, LINC01291, UPP2, LINC01020, WNT8B,
KLK7, LINC01928, TRPC7-AS1, GDA, ACSM2A, DEPDC1B, FRMD1, NMRK2, LINC01833, LINC01099, MARCOL, LINC01886, HPD, ASS1P9, GMNC, SLC7A9, FAM106A, TRPC7, GATM, KCNK10, CHRNA4, C11orf86, HAO2-IT1, CDC20B, CLRN3,
SMIM18, DOCK8-AS1, MRLN, CALML3, BBOX1, EDN2, MGAM2, LINC00494, SIX3, DPYS, CRYAA, ZNF804A, PNPLA1, GPD1, RDH12, CCL15, CTRB1, LINC02524, GSTA1, AZGP1P1, KLK5, BMP5, MT1H, FUT3, ALDOB,
SRD5A2, RNF186, CR2, PRODH2, LINC01954, PRSS2, LOC101927136, LOC105370401, MIOX, TUBAL3, LINC02294, LOC105377924, NHERF4, PLG, C1QL1, ISX, POSTN, SLC26A9, TTPA, LOC102725019, HMX2, DPEP1, SLC16A9, APOH, NTNG1,
SLC17A4, LOC100505985, LINC00871, LOC100130691, CDH9, BHMT, AGXT, STRIT1, GLYAT, CYP4F3, SLC36A2, SLC22A7, HAO2, CYP4A11, LINC02535, ETNPPL, AGMAT, GPRC6A, DDN, CYP3A51P, GJB2, NPHS1, CLIC5, AFM, DAO,
DNMT3L, ADH6, PRSS1, GYPA, TRIM10, LINC00845, CLEC18C, UGT1A9, NAT8B, MRO, REG3A, DLGAP2-AS1, SNTG1, LINC01738, DIO1, FABP1, AGXT2, PTPRO, CYP2B6, ALLC, KCNH6, AZGP1, SLC2A2, SMLR1, LINC01843

Down-regulated or lower (250):
PEX5L-AS2, MMRN1, C11orf91, GABRQ, LOXHD1, MELTF, FAM43B, LINC01342, TFF2, TCERG1L, DYNLT5, SRPX2, RTEL1P1, CRISPLD2, CPB2, CES1P1, CCL22, ATP2B3, GSC, BMP6, GCNT3, IL1B, AHRR, LINC01704, IRX2,
DTX1, LOC101927188, PTX3, GLP2R, IRX4, UMOD, KCNJ5, BDKRB1, OLFM1, LOC101928416, LINC01679, GSTM1, IL1R2, GREM2, LSAMP, LOC105376171, SLC7A5, CLDN14, PTX4, LOC101927727, NMUR2, CTAGE4, IRX1, DAZL, LINC01831,
TEKT5, ECEL1P2, BCAS1, LINC01589, TMEM132D, CBX2, VGF, ST8SIA2, TMPRSS13, CROCC2, E2F7, LINC00442, SPATA12, SLC6A3, ANKRD18B, SYT5, MEIKIN, DUSP4, ERVV-1, UPK3A, HOXB-AS4, FBLN2, CCIN, CTLA4, CREG2,
CNTN5, DPF1, SULT2B1, CHCT1, CCDC144A, LINC02817, CLDN10-AS1, LINC02067, POU3F4, IL11, CCR9, MAP3K2-DT, PLEKHG4B, HSD11B1, BMS1P10, C3P1, GPR85, ENPP7P4, LOC102724560, RAD51AP2, SNORD14B, LYVE1, C8orf34-AS1, USP32P1, TNFRSF1B,
CLDN6, RN7SL771P, CCNP, RN7SL589P, SLC6A1-AS1, FAM225B, P2RX2, LDLRAD4-AS1, LINC01785, TEX14, DIO3, CAPN6, TGFB3, XKR5, F2RL3, SSTR5, GCKR, LINC02097, HAS2, SEMA6B, LOC286178, LOC654780, ASPHD2, PERCC1, TFR2,
SOCS3-DT, INTS4P1, TREM2, GABRG3, ASTL, RAB33A, C2CD4A, CUX2, LOC283731, IFITM5, LINC01257, DNAH11, TNC, RDH8, ANGPT2, CPA5, CLEC4E, GDF3, FGL1, PI15, SIM2, ADRB3, ABCA13, ACTN1-DT, ERFE,
SPHK1, LINC00158, CYP7A1, USH2A, LINC01013, LINC02138, LTA, ACHE, SNORA5C, LINC01968, GRP, PKP3, GPR12, LINC00511, CCR7, APOLD1, FAM178B, PNOC, ELAVL3, LOC100422497, RAPGEF4-AS1, FAM163B, ADAMTS4, IL6-AS1, CARTPT,
SPRED3, RP1, FUT9, KCNS2, SLC4A7, GPR68, RPL21P10, SLC8A3, TFAP2C, LINC00937, LOC100506444, OLFM2, CHST6, VWA3B, DPYSL4, UICLM, MROH5, SH2D7, SSTR5-AS1, KRT40, TGFBI, CHRNA3, CD300C, ZIC5, SLC32A1,
SLCO4A1, FEZF1-AS1, SLCO4A1-AS1, ADGRF4, PABPN1L, C2CD4C, FAM99B, LINC02172, TRPC3, ELOVL3, LUCAT1, C8B, SYT7, CLDN9, LINC02360, WNT7B, HES7, TBX15, PROX1-AS1, SERPINE1, SPOCK3, CITED1, CRHR2, SIGLEC15, ADGRE2,
UCN2, LOC102724163, GAU1, TPSB2, SLC4A8, HTR1B, RPL22P3, VWA5B2, ITGB6, LINC01819, CH25H, TKTL2, PLEKHS1, CYP19A1, FEV, GABRR1, S100A3, RPL15P11, LIPG, CBLN2, CALCA, CAMKV, SERPINA3, RPL7P18, ATP10B
